MLXIP (Homo sapiens): relations recorded in curated interaction databases

MLXIP interacts with BICD1 (BioGRID) [PMID 28718761]; H2BC9 (IntAct/BioGRID) [PMID 30021884]; H4C1 (BioGRID) [PMID 30804502]; H4C11 (BioGRID) [PMID 30804502]; H4C12 (BioGRID) [PMID 30804502]; H4C13 (BioGRID) [PMID 30804502]; H4C14 (BioGRID) [PMID 30804502]; H4C15 (BioGRID) [PMID 30804502]; H4C16 (BioGRID) [PMID 30804502]; H4C2 (BioGRID) [PMID 30804502]; H4C3 (BioGRID) [PMID 30804502]; H4C4 (BioGRID) [PMID 30804502]; H4C5 (BioGRID) [PMID 30804502]; H4C6 (BioGRID) [PMID 30804502]; H4C8 (BioGRID) [PMID 30804502]; H4C9 (BioGRID) [PMID 30804502]; MLX (IntAct/BioGRID) [PMID 11073985, 12446771, 20027290, 28514442, 33961781]; MTOR (BioGRID) [PMID 25332233]; PNKD (IntAct/BioGRID) [PMID 26186194, 28514442]; RAN (IntAct/BioGRID) [PMID 30021884]; SFN (IntAct) [PMID 36931259]; TOP3B (BioGRID) [PMID 35748872]; XPO1 (BioGRID) [PMID 26673895]; YWHAB (IntAct/BioGRID) [PMID 12446771, 36931259]; YWHAE (IntAct/BioGRID) [PMID 35271311, 36931259].
MLXIP interacts with YWHAG (IntAct/BioGRID) [PMID 28514442, 33961781, 36931259]; YWHAH (IntAct/BioGRID) [PMID 36931259]; YWHAQ (IntAct/BioGRID) [PMID 36931259]; YWHAZ (IntAct/BioGRID) [PMID 36931259]; ZYX (BioGRID) [PMID 34079125].
MLXIP is in a complex with MLX (IntAct) [PMID 11073985, 14681455, 24384812].